# skin melanoma

Organism: Xenopus tropicalis
Source: Alliance of Genome Resources disease annotations
Evidence codes: IEA electronic annotation

A skin cancer that has material basis in melanocytes.

Associated genes (28):
- aff4 (AF4/FMR2 family member 4): marker via orthology, IEA based on AFF4 (Hsa)
- agt (angiotensinogen): marker via orthology, IEA based on AGT (Hsa)
- arhgap44 (Rho GTPase activating protein 44): implicated via orthology, IEA based on ARHGAP44 (Hsa)
- brca2 (BRCA2, DNA repair associated): implicated via orthology, IEA based on BRCA2 (Hsa)
- cd40 (CD40 molecule, TNF receptor superfamily member 5): marker via orthology, IEA based on CD40 (Hsa)
- cdkn2b (cyclin-dependent kinase inhibitor 2B): implicated via orthology, IEA based on CDKN2A (Hsa)
- chaf1b (chromatin assembly factor 1 subunit B): marker via orthology, IEA based on CHAF1B (Hsa)
- ctcf (CCCTC-binding factor): implicated via orthology, IEA based on CTCF (Hsa)
- ddr1 (discoidin domain receptor tyrosine kinase 1): marker via orthology, IEA based on DDR1 (Hsa) | implicated via orthology, IEA based on DDR1 (Hsa)
- eml2 (EMAP like 2): implicated via orthology, IEA based on EML1 (Hsa)
- fanca (FA complementation group A): implicated via orthology, IEA based on FANCA (Hsa)
- fancd2 (FA complementation group D2): marker via orthology, IEA based on FANCD2 (Hsa)
- grm1 (glutamate receptor, metabotropic 1): implicated via orthology, IEA based on Grm1 (Mmu)
- gstm1 (glutathione S-transferase mu 1): implicated via orthology, IEA based on GSTM1 (Hsa)
- gstt1 (glutathione S-transferase theta 1): implicated via orthology, IEA based on GSTT1 (Hsa)
- hif1a (hypoxia inducible factor 1 subunit alpha): marker via orthology, IEA based on HIF1A (Hsa)
- LOC100494743 (intercellular adhesion molecule 5): implicated via orthology, IEA based on ICAM1 (Hsa)
- LOC100494903 (intercellular adhesion molecule 5): implicated via orthology, IEA based on ICAM1 (Hsa)
- mmp1 (matrix metallopeptidase 1): implicated via orthology, IEA based on MMP1 (Hsa)
- mmp2 (matrix metallopeptidase 2): marker via orthology, IEA based on MMP2 (Hsa)
- mmp9.2 (matrix metallopeptidase 9 gene 2): marker via orthology, IEA based on MMP9 (Hsa) | implicated via orthology, IEA based on MMP9 (Hsa)
- oca2 (oculocutaneous albinism II): implicated via orthology, IEA based on OCA2 (Hsa)
- pdcd4 (programmed cell death 4): marker via orthology, IEA based on PDCD4 (Hsa)
- ret (ret proto-oncogene): implicated via orthology, IEA based on RET (Hsa)
- stat3 (signal transducer and activator of transcription 3 gene 1): marker via orthology, IEA based on STAT3 (Hsa)
- stat3.2 (signal transducer and activator of transcription 3, gene 2): marker via orthology, IEA based on STAT3 (Hsa)
- tyr (tyrosinase): implicated via orthology, IEA based on TYR (Hsa)
- vdr (vitamin D receptor): implicated via orthology, IEA based on VDR (Hsa)

Further genes annotated to more specific terms (8):
braf, cdk4, mc1r, mitf, pot1, stk11, tert, xrcc3

Identifier: DOID:8923
Synonyms: cutaneous malignant melanoma; cutaneous melanoma; hereditary dysplastic nevus syndrome; malignant melanoma of skin
Parent terms: is a melanoma; is a skin cancer
Child terms with annotated genes: familial melanoma (9)
